Organism: Homo sapiens
Source: DSigDB
Evidence: text mining of abstracts

Genes named with it (4):
- SRC (SRC proto-oncogene, non-receptor tyrosine kinase): PMID 20689754, 20015594, 24875651, 24490020, 24420842, 23872305
- KIT (KIT proto-oncogene, receptor tyrosine kinase): PMID 23098112, 23493838, 21680801, 23674887, 24756783
- TPM3 (tropomyosin 3): PMID 24490604, 24490020, 24130846, 23044928, 23187745, 24756786
- DDR2 (discoidin domain receptor tyrosine kinase 2): PMID 21135257, 23942795, 24804581, 24804581, 23872305, 24756783

Compound: Bosutinib
